RAPACURONIUM
Homo sapiens, Probes & Drugs

Targets (6):
- CHRM2 (cholinergic receptor muscarinic 2): antagonist
- CHRNA1 (cholinergic receptor nicotinic alpha 1 subunit): antagonist; drug target
- CHRNB1 (cholinergic receptor nicotinic beta 1 subunit): antagonist; drug target
- CHRND (cholinergic receptor nicotinic delta subunit): antagonist; drug target
- CHRNE (cholinergic receptor nicotinic epsilon subunit): antagonist; drug target
- CHRNG (cholinergic receptor nicotinic gamma subunit): antagonist; drug target
